Organism: Drosophila melanogaster
Source: Gene Ontology annotations
Aspect: biological process
Evidence codes: IBA biological aspect of ancestor; IEA electronic annotation; IGI genetic interaction; IMP mutant phenotype

Genes annotated directly (8):
- Zip42C.1 (Zinc/iron regulated transporter-related protein 42C.1): involved in, IGI with foi PMID:37069617
- ZnT86D (Zinc transporter 86D): involved in, IEA; IBA
- Trpm (Transient receptor potential cation channel, subfamily M): involved in, IMP PMID:20889130
- ZnT35C (Zinc transporter 35C): involved in, IMP PMID:28196538
- ZnT33D (Zinc transporter 33D): involved in, IMP PMID:24063361
- foi (fear-of-intimacy): involved in, IMP PMID:37069617
- ZnT63C (Zinc transporter 63C): involved in, IMP PMID:19325039; IGI with Zip42C.1 PMID:22693027; IBA
- Zip71B (Zinc/iron regulated transporter-related protein 71B): involved in, IMP PMID:28196538

Genes annotated directly: involved in, IBA (4):
Catsup, Zip99C, ZnT49B, ZnT77C

GO term: intracellular zinc ion homeostasis
A homeostatic process involved in the maintenance of a steady state level of zinc ions within a cell.
Identifier: GO:0006882
Synonyms: cellular zinc ion homeostasis
Parent terms: is a intracellular monoatomic cation homeostasis; is a inorganic ion homeostasis
